GO term: ISWI-type complex
Species: Dictyostelium discoideum
Database: Gene Ontology annotations
Description: Any nuclear protein complex that contains an ATPase subunit of the imitation switch (ISWI) family. ISWI ATPases are involved in assembling chromatin and in sliding and spacing nucleosomes to regulate transcription of nuclear RNA polymerases I, II, and III and also DNA replication, recombination and repair.
Identifier: GO:0031010
Parent terms: is a SWI/SNF superfamily-type complex
Child terms with annotated genes: CHRAC (3); Isw1 complex (1); RSF complex (1)
Aspect: cellular component
Evidence codes: IBA biological aspect of ancestor

Genes annotated directly (1):
- DDB_G0268224 (DDT domain-containing protein): part of, IBA

Further genes annotated to more specific terms (4):
- DDB_G0272740 (hypothetical protein)
- DDB_G0282711 (PHD zinc finger-containing protein)
- isw (ATP-dependent chromatin-remodelling factor)
- ybl1 (DNA polymerase epsilon p17 subunit 3)
